Organism: Homo sapiens
Source: DIANA-TarBase v9

Targets supported by HITS-CLIP (233):
ABCA2 ABCC10 ABI1 ABI3BP ACO1 ACTN2 ADGRA3 ADGRL2 AFAP1 AGFG1 AGPAT3 AJM1 AKAP6 AKR1A1 ALDOA ANKHD1 AP2A2 APBB2 APEH APLP1 APLP2 APPL1 ARAP3 ARHGAP1 ARHGEF11
ARHGEF12 ARID3A ARL4A ARRDC3 ASPH ATF6B ATG4B ATG9A ATP2B2 ATP2B4 BBS7 BCL2L11 BIRC6 BLTP1 BMERB1 BTAF1 CAB39 CARS1 CCDC50 CCN2 CDK5RAP1 CEMIP CIAO2B CLCN6 CLIP3
CLPX CNN3 CNOT11 CNOT7 COL12A1 CPSF2 CREB3L1 CRYBG3 CTDSP2 CTNNAL1 CUL4B DCAF8 DDB1 DENND5A DKK1 DOLK DYRK1A E2F7 EDEM3 EHF EHMT2 EIF3D ELAVL1 ELOVL6 EMC1
ENSG00000251537 ENSG00000258465 ENSG00000285238 ENSG00000290230 EPHA4 ERBIN ERGIC3 FAM13B FAR1 FASTKD5 FAT3 FBXL5 FGFR1OP2 FN1 FOXG1 FSTL1 GABRE GAP43 GATA3 GDI2 GPAA1 GPR137 GPRC5A GTF2B GTF3C5
H4C4 HACD3 HAS2 HAUS4 HEG1 HERC3 HERPUD2 HNRNPA0 HSPA2 HSPA9 HYCC2 IBTK IDH1 IDH3G INPP4A IPO5 IPO8 ITM2B KAT7 KIF1A KPNA6 LNPK LONRF1 LRP1 LRRC58
LTBP1 MAGED2 MATR3 MBTD1 MEF2C METRNL MICAL3 MIOS MSH2 MTCL1 MTHFD1 MYO9A MYPOP NBEA NCAM2 NCLN NIBAN1 NIPBL NOL4 NPTN NRP2 NSD3 NUP188 NUP85 OGA
ORC4 PALB2 PAN2 PAPOLA PCDH17 PHF2 PHLDA1 PHLPP1 PI4KA PIAS1 PLS3 POLR1A PPM1A PPM1F PPP1R3C PRKDC PSD3 PSMD11 PSMD2 PTPN13 PTPN4 PTPRM PTTG1IP PYGB RAB2A
RAB8B RAPGEF1 RBM28 RBPMS REPS1 RIMS2 RNF10 RNF41 RPL31 RPS3A RSBN1 RSF1 S100A4 SAV1 SCN2A SEC31A SEPHS1 SESN2 SESTD1 SF3B1 SGCB SH3BGRL3 SIRT1 SLC17A5 SLC1A2
SLC20A1 SLC30A7 SLC4A4 SMAD3 SMC1A SMC5 SOCS5 SPTBN1 STRN3 STX16 STXBP5L SYNE1 TFPI2 TLN1 TMEM109 TMEM185A TMX2-CTNND1 TRIM16 TRIM56 TRIP12 TTN TUBA1A UBQLN1 UHMK1 USP47
USP9X VEZF1 VPS29 XRN2 ZMYND8 ZNF280B ZNF462 ZNF644

Targets supported by HITS-CLIP, PAR-CLIP (107):
RO60, MARCKSL1, ATF3, CHD4, SPTLC1, DMXL1, ACIN1, DHX15, MDN1, MCFD2, ENSG00000198211, MAP1B, PPP2R1A, TBPL1, HUWE1, KMT2A, GNAS, CBX4, CDV3, SSH2, SCD, HIC2, MAPK1, ATP13A1, ALDH2,
EIF4G1, LOC112694756, CPNE3, MTA2, UTP15, FAT1, MED13, PHLDB2, CTNND1, ATP2A2, MTDH, STT3B, MT-ND5, TAOK1, CALM3, FLII, NOTCH1, YY1, TBC1D13, DST, RNF11, EPN2, SGK1, NAP1L4, ZIC5,
HYOU1, NSD1, SLC2A1, UCK2, ITGB4, SPAG9, PEA15, TXNDC11, NFE2L1, SERINC3, XPC, TCOF1, PTPN12, AGRN, IRF2BPL, NDRG1, SYPL1, CMIP, ZBTB39, USP19, AHNAK, CHTF8, FAM222B, ADAR, NCAPD2,
TMX2, GSK3A, PTK2, NR3C1, CLTC, IMMT, WWTR1, DYNC1H1, SWAP70, TNPO2, RAPGEF2, TBR1, FOXP4, HIVEP3, TPX2, CELF1, DDX17, ZBTB4, PSME4, UBR4, FGFRL1, SLC25A4, IFFO2, IDH2, NUP98,
SLC7A6, RNF213, SMARCA4, FNDC3B, CNOT6, PRRC2C, RUSC2

Targets supported by Luciferase Reporter Assay (3):
BCL2L2, MCL1, IL6R

Targets supported by PAR-CLIP (1596):
CHAC1, ZC3H3, PSPC1, IRF3, PPRC1, ZDHHC3, DSTYK, IFT57, BFAR, EIF6, PCGF3, PMS1, DNAJA1, RTCB, CREBBP, GLUD1, CARM1, ARHGAP29, BCR, HSPA5, MITF, UBE3A, FEM1B, CEP170B, ZNF768,
RAB29, EFNA2, EIF1AD, FARP2, COLGALT1, EPS15L1, CNOT1, USP5, WNT10B, H2AC12, SLFN5, AKAP17A, PTCD1, SGMS1, PUF60, VPS26A, CDK4, DPYSL2, UBQLN4, GCH1, CANX, NAA25, INF2, ACSF3, PPP2R5A,
RANGAP1, AP3D1, MRPS35, AKAP1, DHCR24, SF3B2, SBK1, ARHGDIA, LATS2, CDC5L, LRRC59, MAU2, MAPK13, SAPCD2, BLTP3A, HMGXB4, PPCDC, CBL, MBD3, ZC3H15, ZNF516, CASP8AP2, DDX6, TPM4, MIP,
KLC2, PDCD11, NUP153, DDX54, LIMA1, AMOTL2, ARHGAP19, HSF1, NUMBL, DAZAP1, EDC3, PKD1, ZFPL1, HSP90AB1, SPICE1, TMEM216, SETD2, DNMT1, VPS72, BAZ2A, PARP1, FBXW7, KDM4B, LAPTM4B, YTHDF1,
EIF3I, UBASH3B, WNK1, OGFOD3, SLC43A3, TRIM8, BMAL2, MMS22L, SLC39A10, CREBZF, H2BC4, SLC39A7, GAA, TENT5A, NSUN2, IRX4, LRRC41, ENSG00000256349, WDR24, GCNT3, LHX1, HOXB6, COMMD10, PQBP1, COPE,
PSMA1, PLEKHH3, CLTA, MTERF1, TRMT10C, LAMA3, RRP15, ZNF710, LMNB2, SUPT16H, TEF, CHAMP1, DCTD, VGF, LUZP1, ZNF142, DVL1, SMNDC1, MRPS18B, LRIG3, MGAT4B, DCAF11, RFLNB, MTMR12, FBXL18,
KDELR3, KDM4A, CSPG4, STARD4, C9orf78, DMTN, CLIP2, RETREG3, FAM89A, MAPK3, SCAP, PPTC7, FOXJ2, DOCK9, RPLP0, VCPIP1, KDELR2, MYOF, EPPK1, MMP15, CLSTN1, LTBR, TNKS, FGD1, MZT1,
JPH1, WEE1, MUS81, S100A14, ZNF430, SPATS2L, NIPSNAP1, STYXL1, INO80C, PRPF8, TAB2, NSMF, TNPO1, TXLNG, RAD23A, KATNIP, ANKS1B, TMEM179B, FPGS, DDB2, RMP24, ZNF592, SLC13A4, NQO1, HSPA1L,
WDR82, AHNAK2, CSF1, GLG1, PPIB, LARP6, MYL6, E2F3, APH1A, PRPF39, ATG3, MRFAP1, MAP2K7, DESI2, CSNK1G2, TRRAP, DENND3, ZNF621, TRIT1, PAK6, YME1L1, CCNF, NOTCH2, GBF1, RYR1,
RAB35, CHCHD3, APOBEC3C, ZNF445, MLLT6, BCL2L13, PPP1R15A, DPM2, THAP4, MAP3K9, ANXA7, EN2, MAFF, YAP1, U2AF2, ITPRID2, KCMF1, SNX12, MYO1C, SPPL2B, PHRF1, ACTN1, DHX8, TRMT1, IRF1,
ANKRD13C-DT, SH2B2, MID1, RSKR, GTF2A1, LRFN4, EAPP, RNF44, CPT1A, USP38, NFIC, ZNF618, HPS3, DUS1L, STXBP1, BRK1, TTPA, MCM5, SYNE4, PIGS, DMWD, PRKAB2, SLC1A5, MLF2, ZCCHC7,
MYBL2, UBN1, PVR, SMG7, ORC1, TMTC3, PDLIM5, SLC39A9, DCTN4, PSMC3, RAB21, FBXW2, BRD3, AIMP2, FNIP1, TACC3, FAM222A, ANKRD33B, CENPT, LDLR, GPATCH4, PSMA2, GGA3, MED24, PFAS,
PALM, MKI67, MYADM, GUK1, ZFYVE9, FHIP2B, ZNF691, ZBTB7A, TRIM11, OTUD3, BTBD3, ZC3H7B, UNC5B, TNRC6B, MAPRE1, SENP5, MYH10, SNRNP27, PCCB, ARID1A, MFN2, SYNPO, BLTP2, CALR, SEMA4C,
PDPR, EWSR1, TENT4A, SFXN4, RUBCN, SREBF2, SP1, FAM53C, TCP1, SEC23B, TTLL12, PLD3, NOP2, ARHGAP12, MDC1, SNRPB, RUVBL2, CTDSPL, MTHFD2L, SRSF11, ZFP36L1, LONP1, PARD6G, CAVIN1, IRS1,
FBXO42, TSEN54, LIN54, PPP2R2A, PTPN1, KDM2B, MYH14, USP21, LRATD2, PRP4K, CYP26B1, VPS4A, RNF123, UBAP1, RAB3D, SNRNP200, MT-ND3, ARIH1, SH3BP4, SMCR8, ABCC1, LRP10, HECTD1, TJP1, SLC38A2,
MTOR, PPP1R13L, ZNF687, RRM2, RREB1, PNP, SPINT1, DIP2A, SF3B3, AATF, ETS2, AMD1, PCDH7, TET3, TMEM131L, JUND, TCF7L2, TTYH3, DOP1A, JRKL, TBXA2R, PSMD1, DLG5, GATAD2A, RPTOR,
ANP32E, B4GALNT4, ITPK1, ACOX1, DNAAF5, ANKHD1-EIF4EBP3, SMARCB1, AGPAT5, ZGRF1, FLNA, REXO1, TUBG1, ZNF16, KIFC1, G3BP1, SNRPD2, PHC2, AAK1, RELA, VPS45, TCF20, KLF5, YARS1, OBI1, APEX2,
NFAT5, DHCR7, RNF167, ERCC4, FAM219A, DENND4B, ZBED4, PPIG, SLC30A1, FOXF1, RPS25, ZNF503, TMEM132A, NPAT, TMED7, CCT3, KMT2B, TTI2, EEIG1, CC2D1A, DAXX, DSC3, ARHGAP5, BICD2, PITX1,
WDR81, PSMD12, PELO, DDX51, TRIM26, STRIP2, TLX3, CEP76, STOM, CMTR2, IER5, GPT2, GON4L, TYMS, SNRPB2, EIF2AK2, PITPNA, KAT6A, PTCH1, PFKP, KIAA0319L, CHD9, RCCD1, MAPK8IP3, RRN3,
RAB1B, RALBP1, RNPEP, OSBPL8, MSL2, TKT, GID4, HROB, CLCN7, CPNE2, DKC1, TRAF6, MAP3K2, PPP1R27, NACC2, CAMTA1, ARMC5, PRRC2A, CHST6, WASL, DNTTIP2, CHAF1A, SRRM2, MT-ATP6, CAD,
SUFU, C17orf58, ISG20L2, RARS2, MEF2A, TUBB, AHSA1, HOXA5, ENTREP3, SHMT2, ZFYVE26, CDC34, ANO8, PSMD14, PLXNA1, EIF3H, DAB2IP, USP34, SETD7, GET3, IRF6, ADPGK, TRIB1, CDC42BPG, RTKN,
PEX14, LAMP1, SON, RSPH3, MARS2, SLC25A23, SERINC2, SRGAP2, RBM38, PPP1R15B, DCLRE1B, SRSF2, PNPLA6, LACTB, SH3RF1, CASTOR2, CD151, BBIP1, NF2, PRR14L, SMARCC1, GALNS, H2AC4, SLBP, TASOR2,
CSTF1, SRSF7, NEDD4L, MYT1L, HELZ, H6PD, CHRNB1, ASCC1, MCM7, PPP6R2, SUN1, NCKAP5L, PANK3, ZFR, SLC35A2, ORMDL3, KPNA4, BMP4, MAP3K4, SUPT5H, AP1B1, HOMER1, RAI1, PCDH1, CSNK2A2,
ZNF444, KIF21B, PHF12, MKLN1, MFSD12, IRS2, ETV6, SCRIB, POLE, KDM6B, PTDSS1, HEXIM1, PABPC1, PPARA, HS6ST1, DYNLL2, ELF4, PUM2, CCT2, ITPRIP, BTBD7, G3BP2, ILDR2, ZNF217, ZBTB33,
PIKFYVE, SF1, AK2, TCF25, RTL6, METTL14, ARPC2, NOLC1, FLNB, MAST3, ZBTB10, MBNL1, RAB11FIP4, SRCAP, INO80D, CNN2, RBM19, TTPAL, SERINC1, SF3A1, VIRMA, SOD3, ZBTB20, PLAGL2, TNS1,
CRK, CTBP1, GSK3B, ASAP1, CDK9, SCAF1, THAP1, ZNF267, METTL16, SEMA7A, CLSTN3, ZNF703, GAN, SREBF1, KLHL36, MYO1D, RBAK, TMEM248, PLOD1, QSER1, ECE1, CNP, SNRPC, GJC1, LINGO1,
IGF2R, SFMBT1, MT-ND1, VAPB, EFEMP2, RBM10, COA7, ELK1, LDHB, HSPA4, RPN1, PLPP2, KIF3B, ZSWIM1, UBFD1, PTPRU, CD55, EXOSC9, SPPL3, TBX3, PLAGL1, ESPL1, FSCN1, SMOX, ZNF521,
NR4A1, IQGAP1, ZNF91, SRSF4, OGDH, DDX56, MRPL15, ALG3, ATP9B, KCTD15, PSME3, FGFR4, FXR1, HSP90AA1, BTBD1, CCAR2, ATP5F1B, RPL13A, ARPC5, ZC3H4, CCDC137, MDK, XRCC1, ARCN1, TOR1AIP1,
WHRN, CIZ1, DHX38, BNIP3, HDLBP, UBA1, RAN, RTN4, CRIM1, STRAP, HIST1H3B, TOB2, RSRC2, PLXNB2, TAF4, CEP162, CBY1, POLR2E, AKAP8L, CS, LSM14A, BRI3BP, GTF2IRD1, SOCS6, BCORL1,
RBM4, PIK3CD, CAPN1, NAA50, DCUN1D3, TOP1, SP3, ZMYM3, ALAD, JUNB, PLPP3, ASF1A, TACO1, CCDC12, HS3ST1, EPHB2, SMARCC2, PPAN-P2RY11, PPP2CA, SNRPA1, GALNT14, GRHL2, GOLGA4, MLST8, AP1S3,
SLC25A28, TBC1D14, NSFL1C, ADD1, KIF20A, EP300, STK40, ATXN7L3, CNIH4, MDM4, SUPT6H, LSM4, CRAMP1, JMJD6, GIGYF2, SIK2, NUP58, KDM5B, PGS1, GIGYF1, C2CD5, SEC61A1, LRRC8A, ANP32A, TMED7-TICAM2,
LNPEP, PIP4K2A, DDAH1, DHRS3, TRAM1, MT-ND2, PIM1, HMGA1, USP12, CRLF1, TET1, LMBR1L, PSMB3, CRIP1, BMP2K, ZMIZ1, HELQ, HS2ST1, AGPAT2, CCP110, DDX10, CPSF7, GRINA, TIMP2, ZNF367,
SPAG1, SOCS1, MTERF3, SYNE3, MPP2, BOP1, HUS1, YWHAB, UQCRC1, MED13L, NCOR2, TNFRSF10B, FANCD2, ABL1, CLUH, BAG6, GALNT10, ACTB, BCL9L, ATG4D, AMBRA1, NFIX, ZFP64, TET2, SPTAN1,
PPP1CC, AZIN1, ARHGEF2, LSM14B, CLASP1, CCT8, PCNX3, CACNB4, HPS1, MBP, PLEKHG3, ANXA11, FBRS, DDX60L, BCAR1, LAMP2, SPHK2, RNGTT, UBE2O, FRAS1, PFKM, DFFB, SCN8A, IRF9, DHX16,
TRAF7, AGO2, RLIM, PLIN3, SYNGR2, AURKB, MED1, PKM, CDC42BPB, ENSG00000284292, AGAP3, CHD8, SOCS7, FRMD5, RTF2, GPI, GATAD2B, PODXL, MTCL2, ANAPC2, EMSY, GINS2, C2CD2L, CENPL, ATMIN,
CHPF2, PRKCA, EIF3A, ZCCHC14, TMBIM6, LRP6, NLGN2, ZNF385A, PHC3, GRK2, KHNYN, ASH1L, ITGB8, TRIM28, SLC12A4, LGALS1, PYM1, PPM1G, LCOR, ATP6V1H, SCAF4, SGTA, UNC45A, ZBED1, HOXB9,
CSNK2A1, ESD, POP1, COPS2, RABGGTA, MFAP3, ZNF384, PDZD8, CTBP2, PIEZO1, DHX30, PTPRF, TOMM5, PPP1R37, PRCP, STIP1, PRPF31, NUMA1, ABHD2, DENND11, TEX2, MARF1, UBE2L3, LRRC8C, RPL38,
ABHD12, DOLPP1, OLR1, ENTPD4, DDX41, PDXK, SLC35H1, SIPA1L3, SEC14L4, MAVS, MLLT1, ZNF143, ANKRD46, NFKB2, ETV3, MARS1, PXN, SURF2, SOCS4, STX10, AP2A1, SYPL2, JAG2, TFDP1, CKB,
TMBIM4, PRPF19, RNF214, WDR1, RFFL, PAK5, SYMPK, METTL25B, GOLGA1, TBC1D16, TULP4, WDR90, DUSP6, KHDRBS1, BAZ1A, SLC7A1, WWC1, TICAM1, GPBP1L1, PTBP1, SIPA1L1, RAB11FIP5, ARL8A, EVI5L, SLC27A4,
SIK1, FURIN, GOT1, TFRC, REEP4, ARL1, PDIA5, CDK10, SLC39A14, CCDC88C, RAD9A, MYOCD, YWHAG, RSRC1, CHD3, RNF207, RMC1, CLU, EZR, ZNF593, RAP2B, PER1, DOCK1, ATXN1L, CCDC6,
ZFHX3, TONSL, ACAD9, LSG1, TRIM27, POLDIP3, MAN1B1, NUSAP1, PCGF1, P4HB, LRRC57, POLR1F, SKI, RPA1, GIPC1, WIZ, GNB1, LTBP3, TOM1L1, FAM117A, JMJD4, RPL18, BTBD2, IQSEC2, PEDS1,
GALNT6, COL1A1, ADGRL1, MAP7D1, DCAF1, FADD, PIAS4, DBNDD2, VARS1, SETD1A, DUSP7, NOL6, TAF4B, UBE2Q1, UNKL, PGAP4, ZNF609, ELOA, DGKD, TRA2B, SCNN1A, CBLL1, PPFIA1, LRRC37B, ABCF1,
CLK3, RPS7, SIDT2, NRBP1, FOXP2, MBD1, N4BP3, GLCCI1, MCMBP, ESRP1, LAMA5, KPNA3, MKNK2, FBXL15, PHLPP2, CNKSR3, RMND5A, OTUB1, SETD1B, ATP6V1C1, SERTAD2, ZFP36L2, NAP1L1, DSP, SZRD1,
CYP1B1, AMPD2, PAICS, PSMB6, CACTIN, SMURF1, ARAP1, HPS6, PPP1R35, TPP1, CHST11, ANKRD13D, POC1B-GALNT4, FBXO45, UBE3C, USP31, SFPQ, TRPS1, TBC1D9B, SLC71A2, AKAP10, BSG, CENPO, RNF40, NDST1,
USP10, SORBS3, KXD1, HSD17B10, GEMIN4, RFX7, SBNO2, FBXW8, SUSD2, ABCF2, TMED2, IER2, CHTF18, RAB11B, KYAT1, KMT2C, SUN2, VKORC1L1, PFN2, TPCN1, DEF6, HOXA7, VAPA, CMPK1, PDE7A,
GPN2, HDAC7, TBL3, PPP1CA, INPP1, PIK3CB, MELTF, PRAG1, ARL2, TALDO1, TNRC18, PABIR2, C2CD3, MARVELD2, TGFBR2, SMG1, CBX2, DDX39B, RHOG, SEC23IP, EMG1, ECEL1, PHF20, KIF5C, ADAM15,
RBM12, SHC1, ARHGEF17, ZBED10P, SLC25A22, PLA2G12A, FBRSL1, ACTN3, HNRNPL, EPHB4, TAOK2, ARHGEF1, RAP2A, WBP2, FBXL17, RAB7A, MRI1, RFNG, AHRR, ITGA3, KIAA1549, ZNF646, PLD2, SIRAL1, ATN1,
FASN, KANSL3, FOXC1, REV3L, TBC1D20, PRR12, ZNF805, MTRR, DDHD1, MRPS27, SLC12A9, SRRM1, TNRC6C, PAXX, PPP1R26, NPLOC4, ZFP91, MT-CYB, MMP14, UFC1, PUS7L, PPP1R9B, OGFR, DAZAP2, SPNS1,
CIC, MTF1, CTTNBP2, MARCHF7, MRPS33, RNFT2, HLA-C, SECISBP2, ENC1, ZFP36, EXOSC10, BIRC3, DDA1, NDUFA2, ZNF496, GAS6, RFX1, OSBPL10, PPP1R10, PPP1R16A, CASKIN2, MCAT, KLHL12, TRIP6, E4F1,
SOX4, CTDSPL2, BAHD1, HELZ2, GCC1, POLD4, PARP6, TMEM208, VPS18, AMZ2, TGFBR3, MSI1, DDX3X, CEMIP2, PUM1, INTS1, JARID2, LAMB3, COQ8A, PTPRS, H3C1, FAM120A, NARS1, RNF6, NTN1,
ARFGEF2, MYH9, ATP2C1, SENP3, EXT1, RTN4RL2, GANAB, E2F4, ABCC3, MT-CO2, VKORC1, AARS1, DCP1B, CHMP1A, TOR4A, PLA2G6, NECTIN1, SPATA2, FGFR1, GOPC, FOXK1, RNMT, MOB3A, TSC22D4, NACC1,
MIER1, CRTC2, KAT5, TBKBP1, NUAK2, PPL, PERP, CFAP58, FOXF2, MISP, NIP7, MYC, NUDT3, DIAPH1, CDCA2, OGT, EXT2, ZNF574, RBM15B, AGAP1, SNRPD1, H2AC6, MICAL2, PCBP2, EGR1,
SLC25A5, CCND1, PLK1, FAF2, TAF1C, YOD1, KIF1B, FDXR, SPEN, MAPKAPK3, MYO9B, MT2A, HCFC1, EIF4G3, KIAA1671, TRMT1L, ZNF787, CDC42BPA, PRPF38B, IER3, ILF3, PLEC, SYNGAP1, CAPN15, TRIM37,
TRIM39-RPP21, SLC9A3, CDKN1A, RBM25, THRAP3, TFIP11, PNPLA2, BCL7A, RPAP1, STAG2, MTMR4, EPHA1, SACK1G, PDE3A, MAD2L2, CELSR2, GTF3C4, FAF1, BNIP3L, FBL, ALDH1A3, PRRC2B, ACP2, SNRNP70, RUVBL1,
NUP205, CRKL, CAMTA2, NEK4, RIF1, HOXA11, EXOC8, SRF, LAMB2, AP3M1, LBHD1, BBC3, RRS1, RBM23, LOXL2, PRMT1, ZBTB43, PDP1, DUSP5, PWP2, ELK3, CRTC3, BCL11B, UBL3, KLHL11,
HNRNPK, CBX6, ADNP, PURB, LTBP4, SRP68, DUSP9, ELFN2, RPL35, ZC3H12C, HIPK2, GTPBP1, TPM2, ITPKC, CUX1, FAM171A1, KEAP1, PLEKHB2, EXOC7, NAPB, NR2F1, BCAR3, PLEKHO2, CPSF1, MIDEAS,
DSE, PARP2, C5orf15, SLC37A4, RPRD1A, DOK4, SLC35F6, SEMA6B, ASCC3, FAM120B, RGS16, HIPK1, TUBA1C, H1-2, NPTX1, GALT, CDK5R1, BBX, DDX52, VDR, ADRM1, PHF6, HNRNPR, FOXM1, TEAD1,
FARSA, ADGRV1, FANCI, YBX1, DNMT3A, PSMD5, NUP62, BCAT2, COL6A1, TTC39C, AP2S1, FHIP1B, TNRC6A, ADAM9, ZZEF1, EAF1, AXL, BACH2, MMP24OS, TMEM201, ARHGEF7, DAG1, TOMM70, ZBTB7B, RERE,
FBXL14, FOXJ3, ZCCHC3, KRI1, SCARB1, RPL28, HDAC1, ANKRD17, RNF217, MEN1, HPSE, CALM1, TK1, FNBP1, RNF4, RFC1, ERC1, VCL, UTP11, GLYR1, BRPF3, SEPTIN11, PITPNM1, MAST2, RBMS1,
PICALM, CCNB1, B4GAT1, GAS2L1, BCL9, TNXB, FBXO7, HSPA12A, NOP58, GP1BB, CAPN2, SLC3A2, PSMC5, MYO10, HDGF, PJA2, POLR2A, MED12, TM9SF4, CEP350, ZFHX4, NFE2L2, EP400, TSC22D3, UBE4A,
PSMB7, ALKBH5, LIMK1, STOML2, LAMTOR1, SRPRA, PLCD3, CSNK1E, CH25H, APC, CTDNEP1, NANS, SLC7A5, EXTL3, ABT1, ENSG00000282988, VPS37B, CTNNB1, KPNA2, ZGPAT, THOC2, DOCK5, FAM234A, KMT2D, ATP6V0E1,
RNF139, HPCAL1, SIRT6, POU2F1, INTS7, HID1, AREL1, PHF21A, CERS2, STARD9, ATF6, MON1A, SH3PXD2A, URB2, PATL1, ANKRD11, RAB11FIP1, DDIT3, CFAP68, AKAP12, KIAA2013, CYB5R3, NUCB1, SETD5, PRUNE1,
TLE1, PTMS, PPP1R11, WDR33, C14orf119, AXIN1, MBNL2, PLBD2, GPR108, SMO, SCYL1, MTMR3, LIN7B, ACTN4, MAST1, DOT1L, EEF2, HERC2, MSX1, GGA1, AGO1, MIDN, NET1, BEND7, RPL37A,
SSB, ERF, RABEP1, HLA-A, GNAI2, C1orf52, CLPP, UAP1L1, ZNF473, TMUB2, NDUFV1, CATSPERG, TPR, GPRC5B, TXN, TPD52L2, GATB, MAP2K1, TSC22D2, H2AX, SPRED2

Targets supported by PAR-CLIP, qCLASH (1):
- MT-ND4L (mitochondrially encoded NADH 4L dehydrogenase)

microRNA: hsa-miR-125b-1-3p
